Organism: Homo sapiens
Source: miEAA, NPInter mature

microRNAs (41):
hsa-miR-105-3p, hsa-miR-1278, hsa-miR-130a-3p, hsa-miR-130b-3p, hsa-miR-183-3p, hsa-miR-192-3p, hsa-miR-196b-3p, hsa-miR-2054, hsa-miR-219a-5p, hsa-miR-301a-3p, hsa-miR-301b-3p, hsa-miR-3187-3p, hsa-miR-3529-5p, hsa-miR-3666, hsa-miR-379-3p, hsa-miR-409-5p, hsa-miR-421, hsa-miR-425-5p, hsa-miR-4295, hsa-miR-454-3p, hsa-miR-493-5p, hsa-miR-506-3p, hsa-miR-508-3p, hsa-miR-515-3p, hsa-miR-519e-3p,
hsa-miR-545-3p, hsa-miR-548a-5p, hsa-miR-548b-3p, hsa-miR-548c-3p, hsa-miR-548d-3p, hsa-miR-548h-5p, hsa-miR-548i, hsa-miR-548j-5p, hsa-miR-548k, hsa-miR-548l, hsa-miR-548n, hsa-miR-548t-5p, hsa-miR-548w, hsa-miR-559, hsa-miR-561-3p, hsa-miR-590-3p

microRNA set: CCNB1
